Organism: Candida parapsilosis CDC317
Source: Gene Ontology annotations
Aspect: cellular component
Evidence codes: IEA electronic annotation

Genes annotated directly: located in, IEA (7):
SET2 SMC1 SMC2 SMC3 SMC4 SPO11 TOP1

Further genes annotated to more specific terms (175):
CPAR2_601400, CPAR2_100170, POL2, CDC45, CPAR2_807580, CPAR2_106020, NUF2, CPAR2_103380, CPAR2_206970, TEN1, CPAR2_204410, CPAR2_213440, SPC34, CPAR2_107090, SPT7, CPAR2_700550, HOS2, CPAR2_110120, EST3, LIG4, CPAR2_204540, APC1, CPAR2_204010, CPAR2_300380, CPAR2_206070,
CDC47, MCM3, EAF6, RFA1, ZCF19, CAC2, CPAR2_600670, MGM101, RAD6, CPAR2_212050, CDC5, MCM2, DDC1, SPT6, CDC14, ESC4, TBF1, CPAR2_805690, CPAR2_205410, CPAR2_406030, HHT1, CPAR2_403690, RAD32, CPAR2_500440, MED7,
RPD31, RRP6, HYS2, CPAR2_808600, CPAR2_101380, SSU72, BRN1, CDC48, POL30, CPAR2_806460, CAP1, CPAR2_803900, CKA1, CPAR2_700760, HHF22, MCM6, CPAR2_407680, CPAR2_207660, PST3, CPAR2_209180, MIF2, POL3, CPAR2_807480, HRR25, PDS5,
MSH3, HST3, CPAR2_107490, DUO1, HHF1, TUP1, CPAR2_204230, CPAR2_207040, RPT2, CDC28, RAD50, MTW1, SNF5, CPAR2_704240, CPAR2_201100, HHT2, CPAR2_407820, ORC4, IPL1, DNA2, ARP4, ESA1, GLC7, CPAR2_602120, LAS1,
RFX1, CSE4, CAS1, HST2, SIT4, CPAR2_202400, SSN3, CPAR2_205740, CPAR2_101090, PIF1, CDC6, CPAR2_110260, CPAR2_400650, HAT1, CPAR2_212030, NUP85, CHL4, SWI6, CPAR2_206160, HOG1, TOR1, EAF7, GCN5, CPAR2_213880, MAD2,
SMT3, HHO1, CTF18, CPAR2_109360, CPAR2_406290, CPAR2_501090, RAD10, TPD3, CPAR2_600580, ASK1, MRE11, PSF3, CPAR2_403780, BUB1, ORC1, POL32, PR26, SKN7, YBL053, CPAR2_501470, SNF2, POL1, CPAR2_500790, CPAR2_803330, HTA3,
MPH1, YCS4, MCD1, HHT21, CPAR2_107870, TOP2, DPB2, MEC1, CPAR2_405120, CPAR2_700330, HTA2, CPAR2_602780, SIN3, CPAR2_207660.1, RAD54, CPAR2_206860, CPAR2_209900, PSF2, PPH21, HDA1, SMX4, CDC54, RPO21, CLB2, RAD51

GO term: chromosome
A structure composed of a very long molecule of DNA and associated proteins (e.g. histones) that carries hereditary information.
Identifier: GO:0005694
Parent terms: is a intracellular membraneless organelle
Child terms with annotated genes: nuclear chromosome (23); mitochondrial chromosome (1); chromatin (124); condensed chromosome (22); origin recognition complex (3); replication fork (7); cohesin complex (2); site of DNA damage (25); chromosomal region (61)
